CD3EAP
Homo sapiens, miEAA, miRTarBase mature

microRNAs (32):
- hsa-miR-1225-5p
- hsa-miR-1295a
- hsa-miR-1306-3p
- hsa-miR-140-3p
- hsa-miR-149-5p
- hsa-miR-155-5p
- hsa-miR-1827
- hsa-miR-186-5p
- hsa-miR-3617-5p
- hsa-miR-3929
- hsa-miR-4478
- hsa-miR-4649-3p
- hsa-miR-4722-5p
- hsa-miR-4747-3p
- hsa-miR-4768-3p
- hsa-miR-4794
- hsa-miR-485-5p
- hsa-miR-5690
- hsa-miR-5704
- hsa-miR-641
- hsa-miR-664a-5p
- hsa-miR-665
- hsa-miR-6746-5p
- hsa-miR-6771-3p
- hsa-miR-6771-5p
- hsa-miR-6808-5p
- hsa-miR-6884-5p
- hsa-miR-6893-5p
- hsa-miR-7160-5p
- hsa-miR-8485
- hsa-miR-92a-3p
- hsa-miR-940
